Organism: Homo sapiens
Source: GenCC gene-disease validity submissions

Genes (1):
- FASTKD2 (FASTK mitochondrial RNA regulator 2): moderate (autosomal recessive, Ambry Genetics); strong (autosomal recessive, Labcorp Genetics (formerly Invitae)) PMID:18771761 PMID:25497598

Disease: combined oxidative phosphorylation deficiency 44
Identifier: MONDO:0030020
